GO term: chromosome organization
Species: Candida parapsilosis CDC317
Database: Gene Ontology annotations
Description: A process that is carried out at the cellular level that results in the assembly, arrangement of constituent parts, or disassembly of chromosomes, structures composed of a very long molecule of DNA and associated proteins that carries hereditary information. This term covers covalent modifications at the molecular level as well as spatial relationships among the major components of a chromosome.
Identifier: GO:0051276
Synonyms: chromosome organisation; DNA condensation
Parent terms: is a organelle organization
Child terms with annotated genes: sister chromatid segregation (26); sister chromatid cohesion (10); chromosome condensation (4); telomere organization (7); maintenance of DNA repeat elements (5); kinetochore organization (7); chromosome organization involved in meiotic cell cycle (4)
Aspect: biological process
Evidence codes: IEA electronic annotation

Genes annotated directly: acts upstream of or within, IEA (4):
- SMC1 (cohesin subunit)
- SMC2 (condensin subunit)
- SMC3 (cohesin subunit)
- SMC4 (condensin subunit)

Further genes annotated to more specific terms (52):
- AFL1 (inositol polyphosphate kinase)
- ARP8 (Arp8p)
- BRN1 (condensin subunit)
- BUB1 (protein kinase)
- CDC14 (phosphoprotein phosphatase)
- CDC23 (anaphase promoting complex subunit)
- CDC28 (cyclin-dependent serine/threonine-protein kinase)
- CDC5 (polo kinase)
- CHL4 (Chl4p)
- CLB2 (B-type cyclin)
- CMD1 (calmodulin)
- CPAR2_105280 (uncharacterized protein)
- CPAR2_201070 (E1 ubiquitin-activating protein)
- CPAR2_201100 (uncharacterized protein)
- CPAR2_201680 (coiled-coil domain-containing protein)
- CPAR2_204010 (chromatin-remodeling ATPase)
- CPAR2_204760 (uncharacterized protein)
- CPAR2_212580 (uncharacterized protein)
- CPAR2_500790 (anaphase promoting complex subunit)
- CPAR2_501090 (uncharacterized protein)
- CPAR2_800580 (uncharacterized protein)
- CPAR2_801150 (kinetochore-associated Ndc80 complex subunit)
- CPAR2_805460 (MIND complex subunit)
- CPAR2_805780 (uncharacterized protein)
- CPAR2_807480 (DNA topoisomerase 3)
- DDC1 (Ddc1p)
- HHT2 (histone)
- HHT21 (Hht21p)
- HTA2 (histone H2A)
- HTA3 (histone H2AZ)
- IPL1 (aurora kinase)
- MCD1 (kleisin alpha)
- MPS1 (serine/threonine/tyrosine protein kinase)
- MSH2 (mismatch repair ATPase)
- MSH3 (mismatch repair protein)
- MSH6 (mismatch repair ATPase)
- NUF2 (kinetochore-associated Ndc80 complex subunit)
- PDS5 (Pds5p)
- PMS1 (ATP-binding mismatch repair protein)
- POL2 (DNA polymerase epsilon catalytic subunit)
- PPH21 (phosphoprotein phosphatase 2A catalytic subunit)
- RAD32 (DNA-directed DNA polymerase eta)
- RAD51 (recombinase)
- RFA1 (replication factor A subunit protein)
- SMT3 (SUMO family protein)
- SNF2 (SWI/SNF catalytic subunit)
- TBF1 (Tbf1p)
- TEN1 (Ten1p)
- TOP2 (DNA topoisomerase 2)
- TPD3 (protein phosphatase 2A structural subunit)
- TUB4 (gamma-tubulin)
- YCS4 (condensin subunit)
